Organism: Homo sapiens
Source: Enrichr library Rummagene transcription factors
Set type: gene sets mined from supplementary tables of open-access papers
Resource: https://rummagene.com/

Genes (17):
- PRKCB (protein kinase C beta)
- PAK1 (p21 (RAC1) activated kinase 1)
- PCNX2 (pecanex 2)
- HAPLN1 (hyaluronan and proteoglycan link protein 1)
- NREP (neuronal regeneration related protein)
- STMN2 (stathmin 2)
- PPP2R2C (protein phosphatase 2 regulatory subunit Bgamma)
- ARPP21 (cAMP regulated phosphoprotein 21)
- RIMS1 (regulating synaptic membrane exocytosis 1)
- MAP3K9 (mitogen-activated protein kinase kinase kinase 9)
- PIP5K1C (phosphatidylinositol-4-phosphate 5-kinase type 1 gamma)
- CNTN6 (contactin 6)
- CYP2C18 (cytochrome P450 family 2 subfamily C member 18)
- CDK14 (cyclin dependent kinase 14)
- CA11 (carbonic anhydrase 11 (inactive))
- CAMK4 (calcium/calmodulin dependent protein kinase IV)
- PDE4B (phosphodiesterase 4B)

Set: PMC5771393-ACEL-17-na-s003.xlsx-FOXO1 Correlation Neg-HUGO FOXO1
Study: PMC5771393
